Phenol-containing Compound Biosynthetic Process (GO:0046189)
Homo sapiens, Enrichr library GO Biological Process 2026

Set type: genes annotated to a Gene Ontology biological process
Resource: http://www.geneontology.org/

Genes (9):
OCA2, TRPC1, TPH1, DDC, ASIP, TYRP1, MC1R, CITED1, TYR
